Organism: Caenorhabditis elegans
Source: WormBase phenotype annotations

Genes whose perturbation gives this phenotype (1):
- unc-52: (RNAi) WBPaper00064099

Further genes annotated to more specific terms (5):
- C08F8.9 (uncharacterized protein)
- pat-2 (Integrin alpha pat-2)
- ina-1 (Integrin alpha ina-1)
- rap-3 (RAP homolog (vertebrate Rap GTPase family))
- pat-3 (Integrin beta pat-3)

Phenotype: basement membrane composition phenotype
Animals exhibit variations in the composition of basement membranes, compared to control animals.
Identifier: WBPhenotype:0002577
Synonyms: basement membrane composition abnormal; basement membrane composition variant
Parent terms: is a basement membrane phenotype
Child terms with annotated genes: basement membrane laminin level phenotype (3); basement membrane type IV collagen level phenotype (5)
